Organism: Homo sapiens
Source: ChEA3 tissue library, lymphatic
Content: genes co-expressed with the factor in samples of this tissue

Co-expressed genes (300):
SHF, NDST2, AC025335.1, AGO2, SLX4, RP11-308D16.2, RP11-434D12.1, DCUN1D2, RP11-388E23.3, ZNF19, SIAH1P1, PELI3, WDTC1, PZP2P, TFAP2E, AKIRIN2, FMNL1, TEPSIN, FGF7P2, PPIEL, HLA-DQB2, RP11-61D1.3, ZNF316, TUBB1P2, ATG9B,
MNT, CRTC3, ING5, KDM8, XIRP2, RP5-1125M8.3, RP11-274B21.2, FBXW10B, STK4, ZBTB32, RELT, LMNTD2, PPP1R35, METTL21EP, EIF2B4, CLUHP3, CARINH, CUL9, SLC25A34, SH3BP1, RP11-119D9.4, RP11-291L22.9, MCHR2, AGAP6, LPCAT4,
ZNF57, RP11-962G15.2, ZSWIM8, RP11-465B22.3, ADAP2, MGRN1, LMTK2, TIRAP, RP11-195F19.5, ALKBH6, FKBP4P2, CTD-2302A16.2, BAHD1, CH17-385C13.2, C5AR1, IFITM4P, BET1L, IDI2, RP11-432M8.16, TMED7-TICAM2, RP11-395E19.4, RP11-296I10.5, RP11-244B22.7, SLC68A1, OR5AH1P,
FAM27E4, CFAP410, AC087499.9, ZNF335, FAM91A3P, RBMY1F, CYP4A26P, ENPP7P4, CELF6, RUBCN, PRYP6, RP11-495P10.10, PHF24, KCNQ1, MAP2K3, TBX6, SLX1B, APIP, ZNF773, RAPSN, AGAP5, MED28P2, GRIP2, OGFOD2, ZNF80,
HEATR4, SULT1A3, RP11-384K6.6, LILRB4, RP4-730D4.1, OR5D2P, PRDM11, RP13-77O11.11, RPSAP35, RP11-419C5.2, MYADM, OR5B10P, PDP2, AKAP13, GTF2IP8, USP9YP9, RP1-66C13.1, RPS6KB2, NOP53, IDS, RP11-497H16.7, BCLAF3, FBXL13, LLNLF-136C3.1, REREP1Y,
TPTE2P5, YPEL4, RP11-548K12.8, AMPD2, CTD-2568A17.1, AC079150.2, RP11-295P9.13, CEP131, RP11-80F22.16, RP5-944M2.4, IL20RB, RP11-274E7.1, COQ10A, RP11-216P16.7, RCN1P2, AC006335.2, CROCCP2, RP11-848P1.9, AL133247.3, RP1-48J14.1, AC008074.1, RP11-813N20.2, FAM53C, SMIM26, TMF1P1,
YLPM1, FAM184B, RP11-574K11.31, APOBEC3F, SUGT1P3, PLA2G15, MXD1, NEURL4, MTND2P14, CYP4F29P, RP11-274B21.13, RP11-212D3.2, ZMYND10, SPTLC1P1, PCBP2, SARM1, MED11, WDR24, IGKJ1, CHMP1B2P, PDXDC2P, IGKV2D-19, ANKRD36BP1, ALG10, RP11-89M20.1,
CH17-472G23.4, OR4A10P, RFPL4AP3, SYP, TANGO6, EIF2AK3, ORAI3, MRPS5P4, PRYP5, RP11-483E23.3, PUDPP3, RP4-668E10.2, CTC-457E21.10, RP11-1324A7.2, ATP2C2, DKKL1P1, RP11-73B8.3, R3HDM2, DEFA7P, FOXN3, RP11-56P9.11, BPI, RP11-763B22.3, AC226150.3, RXFP1,
AC010731.4, RP11-353J17.3, RP11-179A10.3, TCTN2, ELOCP20, RP11-560A7.1, RP11-135M8__A.1, RP11-344A7.1, RP11-179G8.1, RPL39P25, RP11-790L1.3, RP11-502F1.2, CTD-2151A2.3, CTD-2206N4.1, CU104787.1, RP11-640A1.4, USP9YP32, USP9YP7, CHTOP, RP5-1014O16.9, ADGRE1, AC087499.8, ZNF540, RP11-228O6.2, ZDHHC20P2,
IGLVV-66, C14orf93, RP11-77P16.3, TRIM17, MAN2A2, VWA7, RP11-359P18.5, SLC2AXP1, RP1-276J11.3, RP11-841C19.4, ZC3H12B, P4HTM, RBMY2BP, RP13-146A14.1, GHC-1077H7.2, AC011431.1, RP11-432M8.6, RP11-321E2.11, CAPN3, RP11-368M16.8, PIGPP4, KRTAP22-2, RP11-781P14.3, SCP2D1, MTND4P31,
KRT8P46, ANKRD54P1, FXYD6-FXYD2, IQCC, AC006335.6, USP9YP2, MED15P8, RP11-510N19.2, AC151960.1, RP4-775C13.2, RP5-1114G22.1, RFKP2, RP11-313I2.8, OR52Z1, AC006133.7, MTND4LP18, STX11, CTD-2535P7.2, WI2-88277B6.1, FAM166AP9, OR9M1P, RP11-14J16.1, NTF6B, RP1-269O5.3, RP13-60P5.2,
GPM6BP1, GPM6BP2, OR9S24P, AC092421.1, MRPS31P1, AC104389.32, HSPE1P23, C10orf95, RP11-616M22.9, RP11-385N17.3, NANOS1, RP11-292K15.2, XKRYP4, XKRYP5, RP11-174C7.1, RP11-284L19.1, RP11-16P20.2, ARL2BPP1, FHAD1, RP11-572C15.3, TSEN15P3, KRTAP9-11P, AC023274.4, TSPY18P, TSPY19P

Transcription factor: CAMTA2 (calmodulin binding transcription activator 2)
